negative regulation of interleukin-1-mediated signaling pathway
Rattus norvegicus, Gene Ontology annotations

Any process that stops, prevents or reduces the frequency, rate or extent of interleukin-1-mediated signaling pathway.

Identifier: GO:2000660
Synonyms: negative regulation of IL-1-mediated signaling pathway; negative regulation of interleukin-1-mediated signalling pathway
Parent terms: is a negative regulation of cytokine-mediated signaling pathway; is a regulation of interleukin-1-mediated signaling pathway
Regulates: negatively regulates interleukin-1-mediated signaling pathway
Aspect: biological process
Evidence codes: IBA biological aspect of ancestor; IEA electronic annotation; ISO sequence orthology

Genes annotated directly (8):
- Tax1bp1 (Tax1 binding protein 1): involved in, IEA; ISO
- Mir27a (microRNA 27a): involved in, ISO
- Il1r2 (interleukin 1 receptor type 2): acts upstream of or within, ISO
- Il6 (interleukin 6): involved in, ISO
- Mir21 (microRNA 21): acts upstream of or within, ISO
- Otud4 (OTU deubiquitinase 4): involved in, IEA; ISO
- Sigirr (single Ig and TIR domain containing): involved in, ISO
- Il1rn (interleukin 1 receptor antagonist): involved in, IBA; ISO
